# peanut allergy

Organism: Danio rerio
Source: Alliance of Genome Resources disease annotations
Evidence codes: IEA electronic annotation

A legume allergy that is an allergy or hypersensitivity to dietary substances from peanuts causing an overreaction of the immune system which in a small percentage of people may lead to severe physical symptoms.

Associated genes (1):
- il13 (interleukin 13): implicated via orthology, IEA based on IL13 (Hsa)

Identifier: DOID:4378
Synonyms: allergy to peanuts; groundnut hypersensitivity; peanut allergic reaction; peanut allergies; peanut hypersensitivity
Parent terms: is a legume allergy
